Set: indolent systemic mastocytosis
Species: Homo sapiens
Database: Harmonizome dataset DISEASES Text-mining Gene-Disease Association Evidence Scores
Set type: disease
Association: gene-disease associations from automated text-mining of biomedical literature
Measurement: association by text-mining

Genes (57):
- ISM1 (isthmin 1)
- PSMC5 (proteasome 26S subunit, ATPase 5)
- PSMC4 (proteasome 26S subunit, ATPase 4)
- MTSS1 (MTSS I-BAR domain containing 1)
- ENPP3 (ectonucleotide pyrophosphatase/phosphodiesterase 3)
- KIT (KIT proto-oncogene, receptor tyrosine kinase)
- CCDC34 (coiled-coil domain containing 34)
- MVD (mevalonate diphosphate decarboxylase)
- WRNIP1 (WRN helicase interacting protein 1)
- PSMD4 (proteasome 26S subunit ubiquitin receptor, non-ATPase 4)
- HDC (histidine decarboxylase)
- CCNC (cyclin C)
- PTBP2 (polypyrimidine tract binding protein 2)
- DMRT1 (doublesex and mab-3 related transcription factor 1)
- VIT (vitrin)
- MUC4 (mucin 4, cell surface associated)
- TET2 (tet methylcytosine dioxygenase 2)
- SPN (sialophorin)
- MT2A (metallothionein 2A)
- HOXB13 (homeobox B13)
- PDGFRA (platelet derived growth factor receptor alpha)
- SEMG1 (semenogelin 1)
- TNFRSF8 (TNF receptor superfamily member 8)
- DHPS (deoxyhypusine synthase)
- PPARGC1B (PPARG coactivator 1 beta)
- PTBP1 (polypyrimidine tract binding protein 1)
- CMA1 (chymase 1)
- PROP1 (PROP paired-like homeobox 1)
- AGA (aspartylglucosaminidase)
- ATP11A (ATPase phospholipid transporting 11A)
- ECE1 (endothelin converting enzyme 1)
- PRSS21 (serine protease 21)
- CILK1 (ciliogenesis associated kinase 1)
- PSMC6 (proteasome 26S subunit, ATPase 6)
- RICTOR (RPTOR independent companion of MTOR complex 2)
- HAND1 (heart and neural crest derivatives expressed 1)
- CD34 (CD34 molecule)
- SCD (stearoyl-CoA desaturase)
- FIP1L1 (factor interacting with PAPOLA and CPSF1)
- CTRL (chymotrypsin like)
- TPMT (thiopurine S-methyltransferase)
- PLA2G2A (phospholipase A2 group IIA)
- PGRMC1 (progesterone receptor membrane component 1)
- MGAM (maltase-glucoamylase)
- CLU (clusterin)
- CD9 (CD9 molecule)
- CD63 (CD63 molecule)
- KITLG (KIT ligand)
- ANK1 (ankyrin 1)
- ERAS (ES cell expressed Ras)
- SERPING1 (serpin family G member 1)
- CD6 (CD6 molecule)
- CD68 (CD68 molecule)
- BMP2 (bone morphogenetic protein 2)
- DNAH8 (dynein axonemal heavy chain 8)
- CD69 (CD69 molecule)
- CYP2E1 (cytochrome P450 family 2 subfamily E member 1)
